Transcription factor: Chro (Chromator)
Organism: Drosophila melanogaster
Source: TFLink, small- and large-scale evidence (part 1 of 2)

Targets (4596):
0670 1 128up 14-3-3epsilon 14-3-3zeta 3 312 4E-T 5PtaseI a10 a6 Aatf Aats-gly-RB Aats-lys-RC Aats-val-RA ABCB7 ABCB7-RA ABCB7-RB ABCD Abcd3 Abi Abl Abp1 abs Acadvl
Acbp1 ACC Acf achi Ack Ack-like Acn Acox3 ACXD Acyp2 Ada Ada2b Ada3 Adar Adat1 ADD1 Adf1 AdipoR Adsl Adss Aduk Afti ago AGO1 Agpat1
Agpat2 Agpat3 Agps agt Ahcy AhcyL1 AIMP1 AIMP2 Ak6 Akap200 Akt Aladin AlaRS alc Aldh-III Aldh-III-RE Aldh-III-RI Alg-2 Alg1 Alg11 Alg13 Alg3 Alg9 Alh Alh-RI
Alhambra AlkB Alp1 Alp12 alph alph-RE alpha-Cat alpha-catenin-related-RA alpha-Catr alpha-Man-Ia alpha-Man-Ib alpha-Man-IIb alpha-Spec alpha4GT1 alphaSnap alphaTub84B alphaTub84D Alr Als2 AlstR-RB alt AMPdeam Amph AMPKalpha amx
ana1 ana2 ana3 Ance anchor Ank Ankle2 anne anon-WO0172774.89 Anp Anp32a Ant2 AnxB11 AnxB9 Aos1 AP-1-2beta AP-1gamma AP-1sigma AP-1sigma-RA Apc aPKC Apl apolpp app APP-BP1
Appl apt apt-RB Apt1 AQP aqz Arc42 Archease Arf1 Arf4 Arf6 ArfGAP1 ArfGAP3 Arfip Arfrp1 Argp ari-1 ari-2 Arl2 Arl4 Arl5 armi Arms Arp1 Arp10
Arp2 Arp3 Arp53D Arp8 Arpc1 Arpc2 Arpc4 arr Ars2 Art1 Art3 Art4 Asap Asator Asciz asf1 ash1 ash2 Ask1 asl AsnRS asp Asph AspRS AspRS-m
asrij ast AstA-R1 asun Asx Atac2 Atac3 ATbp Ate1 Atf6 Atg1 Atg12 Atg13 Atg14 Atg16 Atg18a Atg18b Atg3 Atg5 Atg6 Atg7 Atg8a Atg9 atl atms
ATP6AP2 ATP7 Atpalpha ATPCL ATPsynB ATPsynbeta ATPsynC ATPsynCF6 ATPsynD ATPsyndelta ATPsynE ATPsynF ATPsynG ATPsyngamma ATPsynO Atu Atx2 Atxn7 aub aurA aus aux ave awd Axn
Axs Axs-RB Axud1 B4 B52 babo baf bai Baldspot ball bam Bap111 Bap170 Bap55 Bap60 barr baz bbc bbc-RB BBIP1 BBS1 BBS1-RA bbx bc10 BCAS2
BcDNA BcDNA.GH03108 BcDNA.GH04637 BcDNA.GH06193 BcDNA.GH08385 BcDNA.GH08789 BcDNA.LD22679 BcDNA.LD23371 BcDNA.LD34475 BcDNA:LD21794 bchs BckdhA BckdhB BCL7-like bcn92 bdg Bdp1 bdwf BEAF-32 BEAF-32-RA beag bel ben Bet1 Bet3
Bet5 beta'COP beta-Man beta-PheRS beta-Spec betaCOP betaGlu betaTub56D BHD bic BicD Bicra bigmax Bin1 bin3 bip2-RA Bka bl-RB Blos2 Blos4 blp blw Bmcp bmm BNIP3
bocks BOD1 Boh2 boi boi-RD bol bon bonsai Boot bor bora BORCS5 BORCS6 BORCS7 botv Br140 Brca2 Brd7-9 Brd8 Bre1 Brf Brms1 Bro Brr2 Bruce
Bruce-RA brun brv3 BRWD3 bs bsd bsf Bsg bsk BTBD9 BthD btn btn-RA Btnd Bub3 BubR1 Buffy bug Bug22 BuGZ Bulli bun bur bur-RA bves
bwa Bx Bx42 bys c(2)M c(3)G c11.1 c12.1 c12.2 C3G ca CaBP1 cac cact Cad87A Cadps Caf1-105 Caf1-105-RA Caf1-180 Caf1-180-RB Caf1-55 cal1 CalpA CalpB Calr
Cals CaMKI CaMKII Camp Camta cana CanA-14F CanB2 Cand1 Cap-D2 Cap-G Cap-RA Caper Capr capt car CASK Cat cbc Cbl Cbp80 Golgin97 CCDC53 Ccdc85 CCHa1-R
Ccm3 CCT1 CCT2 CCT3 CCT4 CCT5 Cct5-RB CCT6 CCT7 CCT8 Ccz1 CD98hc CDase Cdc14 Cdc16 cdc16-RA Cdc27 Cdc37 Cdc42 Cdc45 Cdc5 Cdc50 Cdc6 Cdc7 Cdep
CdGAPr cdi cdi-RA Cdk12 Cdk2 CDK2AP1 Cdk7 Cdk8 Cdk9 cdm Cds ced-6 CenB1A cenB1A-RB CenG1A Cenp-C Cep164 Cep97 Cerk cert cerv Cf2 Cfp1 Cftr cg
cg-RF CG10011 CG10026 CG10053 CG10057 CG10077 CG10098 CG10137 CG10139 CG10147 CG10165 CG10171 CG10222 CG1024 CG10260-RB CG10274 CG10324 CG10333 CG10338 CG10340 CG10343 CG10347 CG10353 CG10353-RD CG10366
CG10373-RA CG10375 CG10376 CG10383 CG10405 CG10413 CG10435 CG10444 CG10445 CG10466 CG10467 CG10467-RA CG10470 CG10509 CG10516 CG10543 CG10543-RC CG10555 CG10561 CG10565 CG10576 CG10581 CG10600 CG10602 CG10631
CG10638 CG10646 CG10731 CG10731-RA CG10738 CG10738-RA CG1074 CG10802 CG10803 CG10804 CG10809 CG10853 CG10854 CG10866 CG10874 CG10874-RB CG10898 CG10903 CG10931 CG10947 CG10949 CG10959 CG10973 CG11008-RA CG1103
CG11030 CG1105 CG11050 CG11052 CG11076 CG11089 CG11095 CG11109 CG11110 CG11122 CG11123 CG11125 CG11127 CG11138-RC CG1116 CG11168 CG11168-RA CG11178 CG11180 CG11180-RA CG11198-RA CG11200 CG11247 CG11248 CG11267
CG11279 CG11279-RA CG11307 CG11357 CG11360 CG11396 CG11398 CG11403 CG11409 CG11414 CG11436 CG11444 CG11454 CG11456 CG11523 CG11563 CG11586 CG11593 CG11597 CG11597-RA CG11679 CG11699 CG1172 CG11756 CG11776-RA
CG11777 CG11777-RA CG11779 CG11779-RA CG11779-RB CG11788 CG11808 CG11811 CG11838-RB CG11839 CG11839-RA CG11844-RB CG11858 CG11859-RA CG11870-RC CG11872-RA CG11873-RA CG11882 CG11885 CG11920 CG11935 CG11963-RB CG11964 CG11975 CG11980
CG11983 CG11986 CG12010 CG12010-RB CG12016 CG12025 CG12047 CG12054 CG12065 CG12077-RA CG12081 CG12099 CG12104 CG12107 CG12112 CG12121 CG12123 CG12128 CG12128-RA CG12129 CG12155 CG12159 CG12159-RA CG12204 CG12211
CG12213 CG12213-RB CG12219 CG12236 CG12237 CG12299 CG12321 CG12325 CG1233 CG12343 CG12379 CG12384 CG12391 CG12541 CG12547 CG12567 CG12567-RC CG12567-RE CG12576 CG12608 CG1265 CG12698 CG12702 CG1271 CG12713
CG12728 CG12746 CG1275 CG12765-RA CG12772-RA CG12795 CG12818 CG12848 CG12849 CG12851 CG12863 CG12863-RA CG12929 CG12929-RA CG12929-RB CG12935 CG12948 CG12950-RA CG12974 CG12991 CG13001 CG13014 CG13032 CG13088 CG13088-RA
CG13123 CG13148 CG13151 CG13151-RA CG1316 CG13177 CG13185 CG13192 CG13220 CG13295 CG13319 CG13326 CG13334 CG13339 CG13339-RA CG13344 CG13344-RA CG13365 CG13366-RB CG13372 CG13373 CG13392 CG13398 CG1344 CG13484
CG13501 CG13531 CG13551 CG13560 CG13560-RA CG13599 CG1360 CG13603 CG13623 CG13630 CG13667 CG13667-RB CG13671 CG13689 CG13692 CG13742 CG13751 CG13760 CG13760-RB CG13762-RB CG13766 CG13775 CG13775-RA CG13784 CG13800-RA
CG13807 CG13850 CG13876 CG13876-RA CG13886 CG13893 CG13917 CG13955 CG13970 CG13970-RA CG13994 CG14036 CG14036-RA CG1407 CG14074 CG14104 CG14135 CG1416 CG14174 CG14174-RA CG14194 CG14200 CG14200-RA CG14220 CG14223
CG14232 CG14235-RA CG14244 CG14252 CG14270 CG14285 CG14292 CG14292-RA CG14312 CG14322 CG14339 CG14353-RA CG1440 CG14408 CG14408-RC CG14411 CG14414 CG14434 CG14435 CG14438-RB CG14442 CG14442-RA CG14446-RA CG14464 CG14478
CG14480 CG14543 CG14561 CG14610 CG14630 CG14630-RA CG14641 CG14645 CG14646 CG14647 CG14650 CG14656-RA CG14657 CG14667 CG14671 CG14696 CG14696-RA CG14710 CG14712 CG14721 CG14767 CG14767-RB CG14777 CG14795 CG14796-RA
CG14805 CG14817 CG14819 CG14829 CG1486 CG14860 CG14864 CG14864-RA CG14879 CG14907 CG14907-RB CG1492 CG14965 CG14966 CG14967-RA CG14968 CG14971 CG14985 CG14985-RB CG14995 CG14995-RC CG14995-RD CG15012 CG15019 CG15083
CG15098 CG15111 CG15117 CG15117-RC CG15118 CG15120 CG15120-RA CG1513 CG15141 CG15160 CG15208 CG15213 CG15237 CG15317 CG1532 CG15335-RB CG15356 CG15356-RA CG15362 CG15375 CG15390 CG15435 CG15443 CG15445 CG15460-RB
CG15460-RC CG15465 CG15514 CG15528 CG15533 CG15533-RA CG15535 CG15536 CG15561 CG15601 CG15609-RE CG15653 CG15653-RA CG15675 CG15706 CG1571 CG15715 CG15717 CG15739 CG15744-RA CG15747 CG1575 CG15771 CG1578 CG15814
CG1582 CG15877 CG15891-RA CG15892 CG15912 CG15916 CG15922 CG1620 CG1622 CG1628 CG1632 CG1636 CG1637 CG1647 CG1662 CG1663 CG1671 CG16711 CG1677 CG16787 CG16804 CG16812 CG16833-RB CG16863 CG16888
CG16890 CG16903 CG16908-RA CG16952 CG16971 CG16972 CG16974 CG16974-RA CG17002 CG17019 CG17078 CG17090-RA CG17127 CG17127-RA CG17186 CG17207 CG17209-RC CG17219 CG17230 CG17233 CG17249 CG17271 CG17292 CG17328 CG17337-RA
CG17343 CG1737 CG17370-RC CG1738 CG17454-RA CG17490 CG17494-RB CG1750 CG17508 CG17508-RA CG17562 CG17574 CG17597 CG17625 CG17636 CG17636-RA CG1764 CG17660 CG17681 CG17681-RA CG17689-RA CG17691-RA CG17691-RE CG17691-RG CG17721
CG17734 CG17734-RB CG17735-RB CG17746 CG17754 CG17754-RA CG17776 CG17807 CG17834 CG17841 CG17883 CG1792 CG17977 CG18004 CG18004-RA CG18011 CG18065-RA CG18081 CG1809 CG1812 CG18170 CG18178 CG18213 CG18213-RB CG1824
CG18273 CG18278 CG18428 CG18428-RA CG18476 CG18528 CG18549 CG18596 CG18659 CG18659-RA CG18815-RA CG1902 CG1910 CG1943 CG1951 CG1965 CG1998 CG2017 CG2059 CG2116 CG2186 CG2202 CG2211 CG2217 CG2218
CG2224 CG2246 CG2310 CG2519 CG2656 CG2685 CG2694 CG2698 CG2701 CG2712 CG2747 CG2765 CG2767 CG2790 CG2794 CG2807 CG2818 CG2852 CG2875 CG2887 CG2889 CG2909 CG2921 CG2924 CG2931
CG2972 CG2991 CG30001 CG30015 CG30020 CG30051-RC CG30059 CG3008 CG30091 CG30091-RA CG30094-RA CG30096 CG30105 CG30108 CG30109 CG30122 CG30122-RB CG30156 CG30279 CG3032 CG30338 CG30346 CG30349 CG30379 CG3038
CG30383 CG30387-RG CG30389 CG30392 CG30392-RA CG30394 CG3040 CG30414-RA CG30427 CG30427-RC CG3045 CG30484 CG30484-RA CG3061 CG3071 CG3085 CG31033-RB CG31033-RE CG3104 CG31041 CG31041-RA CG31064 CG31064-RE CG31100 CG31120-RB
CG31122 CG31123 CG31125 CG31126 CG31126-RA CG31141 CG31149-RA CG31169 CG31169-RB CG31195 CG31211 CG31220-RA CG31224 CG31232 CG31251 CG31342 CG31360 CG31381 CG31381-RA CG31388-RA CG31441 CG31495 CG31516 CG31522 CG31522-RD
CG31550 CG3156 CG31626 CG31626-RB CG3163 CG31635 CG31636-RA CG31637 CG31638 CG31643 CG3165 CG31650 CG31678 CG31715 CG31717 CG31720-RA CG31729 CG31751 CG31789 CG31800 CG31812-RB CG31886 CG31917 CG31922 CG31955
CG31974 CG3198 CG31998 CG31998-RA CG32016-RC CG32017 CG32022 CG32061 CG32066 CG32069 CG32100 CG32108-RA CG32133-RA CG32147 CG32163 CG32221 CG3223 CG32243 CG3225 CG3226 CG32263-RA CG32264 CG32264-RB CG32264-RE CG32264-RF
CG32267 CG32280 CG32306-RD CG32313 CG32316 CG32318 CG32409 CG32425 CG32428 CG32428-RA CG32436 CG32452 CG32452-RB CG32473 CG32473-RA CG32473-RB CG32473-RC CG3253 CG32536 CG32547 CG32554 CG32573 CG32573-RA CG32579 CG32625
CG32626-RD CG32638 CG32679 CG32679-RA CG32685-RC CG32705 CG32763-RA CG32767 CG32767-RB CG32772 CG32782-RC CG32813 CG32813-RC CG32813-RD CG32813-RE CG32832 CG32856 CG32920 CG32955 CG33017 CG33017-RB CG33062 CG33067 CG3308 CG33082-RA
CG3309 CG33111 CG33144 CG33155 CG33170 CG33170-RA CG33199 CG33203 CG33217 CG33228 CG33228-RA CG33230 CG33232-RA CG33256-RA CG33260-RB CG33260-RC CG33303-RA CG3335 CG33493 CG33493-RA CG33494 CG33523 CG33523-RD CG33558-RA CG3358
CG33635 CG33635-RA CG33679 CG33679-RA CG3368 CG33695 CG33791 CG33791-RB CG33792 CG3386 CG33932 CG33941 CG33969 CG33977-RA CG33981 CG33995 CG34001 CG34001-RA CG34015 CG3402 CG3407 CG3408 CG34126 CG34126-RB CG34132
CG34133 CG34150 CG34159 CG34164 CG3419 CG34195 CG34199 CG3420 CG34200 CG34203 CG34213 CG34213-RA CG34228 CG34231 CG34242-RA CG34250 CG34288 CG34290 CG34308 CG34310 CG34313 CG34315 CG34316 CG34348 CG34355
CG3436 CG34376 CG34396 CG34415-RC CG3448 CG3500 CG3505 CG3529 CG3548 CG3594 CG3609 CG3618 CG3625 CG3626 CG3632 CG3641 CG3651 CG3652 CG3662 CG3698 CG3719 CG3735 CG3740 CG3744 CG3764
CG3776 CG3777 CG3808 CG3815 CG3847 CG3862 CG3894 CG3902 CG3909 CG3918 CG40045 CG40045-RA CG40191 CG40191-RB CG4036 CG4041 CG4042 CG40451-RA CG4049 CG4069 CG4080 CG4101 CG41099 CG41128 CG4119
CG41623-RA CG4210 CG42232 CG42238 CG42238-RA CG42239 CG42239-RA CG42245 CG42245-RA CG42258 CG42260 CG42260-RA CG42271 CG42306 CG42307 CG42324 CG42336 CG42340 CG42354 CG42360 CG42361 CG42361-RA CG42374-RA CG4239 CG42455
CG42488 CG42495 CG42496 CG42497 CG42512 CG42516 CG42526 CG42535 CG42535-RA CG42536 CG42536-RA CG42542 CG42550-RA CG42568 CG42588 CG42613 CG42671 CG42699 CG42740-RA CG42748 CG42775-RA CG42788 CG42806-RB CG4281 CG4282
CG4293 CG4294 CG4297 CG43062-RA CG4313 CG43163 CG4318 CG43191 CG43229 CG43295 CG4332 CG43346 CG43367 CG4338 CG4360 CG43739 CG4390 CG43954 CG44088 CG4424 CG44286 CG4440 CG4452 CG44532 CG4455
CG44774 CG4497 CG45049 CG45085 CG45086 CG45088 CG45089 CG45099 CG4511 CG4537 CG4558 CG4592 CG4593 CG4598 CG4610 CG4611 CG4612 CG4615 CG4619 CG4627 CG46280 CG46281 CG46311 CG46312 CG4645
CG4678 CG4707 CG4768 CG4806 CG4826 CG4831 CG4853 CG4854 CG4856 CG4882 CG4887 CG4896 CG4927 CG4949 CG4975 CG4984 CG5003 CG5004 CG5013 CG5056 CG5068 CG5080 CG5087 CG5112 CG5114
CG5116 CG5131 CG5134 CG5135 CG5149 CG5180 CG5191 CG5196 CG5214 CG5245 CG5250 CG5273 CG5274 CG5275 CG5276 CG5290 CG5292 CG5339 CG5355 CG5359 CG5364 CG5390 CG5439 CG5445 CG5446
CG5447 CG5478 CG5510 CG5555 CG5569 CG5592 CG5611 CG5653 CG5664 CG5674 CG5676 CG5708 CG5715 CG5726 CG5757 CG5776 CG5793 CG5805 CG5808 CG5822 CG5823 CG5877 CG5880 CG5885 CG5913
CG5916 CG5946 CG5961 CG5986 CG5989 CG6001 CG6005 CG6013 CG6015 CG6040 CG6083 CG6094 CG6144 CG6178 CG6191 CG6195 CG6236 CG6254 CG6276 CG6282 CG6294 CG6299 CG6310 CG6321 CG6324
CG6325 CG6340 CG6409 CG6418 CG6420 CG6425 CG6428 CG6443 CG6470 CG6479 CG6482 CG6511 CG6547-RA CG6565 CG6567 CG6583 CG6607 CG6610 CG6654 CG6664 CG6674 CG6685 CG6689 CG6695 CG6700
CG6701 CG6707 CG6761 CG6766 CG6769 CG6788 CG6791 CG6805 CG6833 CG6845 CG6878 CG6923 CG6928 CG6937 CG6961 CG6983 CG6999 CG7006 CG7029 CG7044 CG7101 CG7115 CG7130 CG7133 CG7139
CG7148 CG7156 CG7166 CG7168 CG7182 CG7227 CG7272 CG7275 CG7322 CG7326 CG7369 CG7379 CG7394 CG7453 CG7477 CG7484 CG7536 CG7546 CG7556 CG7564 CG7565 CG7600 CG7646 CG7656 CG7668
CG7692 CG7728 CG7739 CG7744 CG7745 CG7747 CG7772 CG7789 CG7791 CG7800 CG7806 CG7810 CG7849 CG7871 CG7878 CG7879 CG7881 CG7889 CG7903 CG7914 CG7943 CG7945 CG7963 CG7970 CG7974
CG7985 CG7987 CG7997 CG8003 CG8004 CG8010 CG8020 CG8026 CG8031 CG8054 CG8060 CG8064 CG8079 CG8089 CG8093 CG8097 CG8132 CG8155 CG8159 CG8173 CG8176 CG8185 CG8187 CG8206 CG8229
CG8237 CG8243 CG8249 CG8272 CG8281 CG8312 CG8319 CG8320 CG8326 CG8360 CG8372 CG8379 CG8388 CG8389 CG8405 CG8441 CG8461 CG8478 CG8500 CG8516 CG8520 CG8526 CG8531 CG8545 CG8569
CG8600 CG8613 CG8668 CG8671 CG8675 CG8677 CG8679 CG8726 CG8728 CG8765 CG8768 CG8778 CG8788 CG8810 CG8814 CG8818 CG8834 CG8837 CG8839 CG8841 CG8892 CG8908 CG8915 CG8924 CG8929
CG8939 CG8944 CG9003 CG9018 CG9044 CG9067 CG9084 CG9107 CG9117 CG9135 CG9150 CG9171 CG9175 CG9205 CG9215 CG9216 CG9240 CG9281 CG9300 CG9302 CG9304 CG9344 CG9346 CG9356 CG9427
CG9467 CG9469 CG9485 CG9536 CG9577 CG9599 CG9609 CG9626 CG9641 CG9643 CG9674 CG9706 CG9727 CG9752 CG9784 CG9795 CG9798 CG9799 CG9839 CG9855 CG9875 CG9890 CG9902 CG9915 CG9917
CG9921 CG9922 CG9948 CG9953 CG9986 CG9992 Charon chb Chc Chchd2 Chchd3 Chd3 CheA56a CheB42c CheB42c-RA Chi chic chico chif ChLD3 chm chm-RA Chmp1 Chpf Chrac-16
Chro Cht11 Cht8 CIAPIN1 cib cid cindr Cip4 Cip4-RB Cisd2 ck Cka CkIalpha CkIIalpha CkIIalpha-i1 CkIIbeta ckn Cks30A Clamp Claspin Clbn Clc ClC-b ClC-c Clic
CLIP-190 ClpP ClpX clu cm cmet cn Cnb cnc Cndp2 cni cnk cnn cno Coa7 Coa8 cold Cont conv Coq7 Coq9 CoRest coro corolla Cortactin
cos Cox10 Cox17 COX4 COX5A COX6B COX7A COX7AL2 COX7B COX7C COX8 Cp110 Cp110-RC Cp190 cpa cpb Cpes Cpr Cpr60D Cpsf160 Cpsf73 CR14117 crb crc CrebB
Creld crim Crk crok crol crp crq Crtc Cse1 Csk Csl4 CSN1b CSN3 CSN4 CSN5 CSN6 CSN7 CSN8 Csp CstF50 CstF64 csw cta CtBP CTCF
CtIP ctp Ctr1A Ctr1A-RA Ctr9 ctrip CtsB CtsL1 CtsL4 cue cuff Cul1 Cul2 Cul3 Cul4 Cul5 Cul6 cv cyc CycA CycB CycB3 CycC CycD CycG
CycH CycH-RA CycT CycY Cyfip Cyp1 cyp33 Cyp40 Cyp6a22 Cyp6u1 cype Cypl cyr CysRS cyst Cyt-b5 Cyt-c-p Cyt-c1 d4 Dab Dak1-RA Dap160 Datp Daxx Dbct
dbeta3GnT dbo Dbp21E2 Dbp45A Dbp80 Dci DCP2 Dcps Dcr-2 Dcr-2-RA DCTN1-p150 DCTN2-p50 DCTN3-p24 DCTN4-p62 DCTN5-p25 DCTN6-p27 Dd Ddx1 Deaf1 Dek Dek-RC Den1 Der-1 Desat1 Det
Df31 Dg Dgkepsilon dgo Dgp-1 dgrn dgt1 dgt2 dgt3 dgt5 dgt6 Dh44 Dhc36C Dhc64C Dhdds Dhod Dhpr Dhx15 dia Diap1 Diap2 Dic1 did Diedel Dip-B
Dip-C DIP2 Dis3 Dis3-RA dj-1beta Dlc90F dlg1 Dlic Dlip1 dlp dlt dmpd dmrt93B dmt Dmtn Dna2 DnaJ-1 DnaJ-60 DnaJ-H DnaJ-H-RB dnk Doa dob dock dod
Dok Dolk dom dome dop Dora dos Dp Dp1 dp22 Dpck DPCoAC Dph2 Dph4 Dpit47 Dpm2 Dpm3 DppIII dpr19 Dpy-30L1 Drak Drat dre4 Dredd Drep-2-RC
Drep2 drk dro6-RA Droj2 Dronc drongo drongo-RC drongo-RE Drp1 drpr Drsl6 dsd dsd-RA dsh Dsor1 Dsp1 dtn DUBAI dup Dus1 Dus3 dwg dx Dyb Dyb-RC
Dyrk3 E(bx) E(Pc) e(r) E(var)3-9 e(y)2b e(y)3 E2f1 E2f2 E3 ea Eaf Eaf6 ear eas Eato Eb1 Eb1-RA Eb1-RF ebo Echs1 eco Edc3 Edem1 Edem2
EDTP eEF1alpha1 eEF1beta eEF1delta eEF1gamma eEF2 eEF5 Efa6 eff Efr egg egh egl Egm Ehbp1 eIF1 eIF1A eIF2alpha eIF2Bbeta eIF2Bdelta eIF2Bepsilon eIF2gamma eIF3a eIF3b eIF3c
